ZSCAN32 (zinc finger and SCAN domain containing 32)
Homo sapiens, ChEA3, GTEx co-expression library

Content: the 300 genes whose expression follows the factor's most closely across GTEx samples

Co-expressed genes (300):
TMEM216, GTF2IP4, RASSF2, ZNF429, ZSWIM3, TMEM260, ZNF319, KBTBD7, NSL1, C7orf25, ASTE1, SNX11, CEP19, ZNF222, ZNF230, ZKSCAN7, TECPR2, P2RY13, C3orf62, RTF2, LINC01410, ZBTB3, UBXN2B, VIM-AS1, C19orf25,
B9D2, ASB7, TREML2, FRAT1, PIK3CD-AS1, C16orf54, TIPE2, ZFP69, ALOX12-AS1, ZSCAN16, NLRP12, TMEM169, ZNF407-AS1, NFAM1, PTAFR, NIFK-AS1, HCG27, S1PR4, EVI2A, FCGR1BP, ACBD6, NCF4-AS1, SLC12A9, SPATA1, ZNF490,
KCNH7, ZNF780A, FBXL9P, KCTD21, ZNF396, ZNF746, PEAK3, CPPED1, NLRC4, TMED8, ZNF557, TLR8, GAPT, GOLGA7, ST20, CAPN10-DT, GLT1D1, ARIH2OS, FUT7, TNFRSF10C, ARL11, ICAM3, INTS6-AS1, SLC31A2, AOAH-IT1,
ZBED11, PIRAT1, MSRB1, ORAI2, SPAST, SLC35A5, MNDA, GEMIN7-AS1, XKR8, FLOT2, CEACAM4, SLC22A4, IGSF6, FADD, GCA, SOWAHD, DHRS13, FPR1, RAB4B, SIRPB2, LINC00877, ZNF354A, ABTB1, PPP2R3C, TYW5,
SELL, VMA12, CXCR2, AQP9, XPO6, PREX1, TLR1, ARHGDIB, CLEC4E, LILRA2, ATG4C, CKLF, RASGRP4, PLXNC1, TLR6, LHX4, LINC01271, COMMD5, SELPLG, TLR9, ZNF18, KCNJ2, USB1, MOSPD2, CYBC1,
BASP1-AS1, ZNF14, LAT2, TLR5, POC1B, TAS2R40, NFE4, MAK, SORL1, GNAT2, EVI2B, LINC02285, DOK3, SLC19A1, ZNF763, ZNF350, SCAMP1-AS1, CARD8-AS1, RNF130, REM2, FCGR2A, KIAA0825, GPR141, PIGB, LINC01547,
PFKFB4, CSF3R, VSIR, RGS19, NME8, PPP1R3D, ZNF701, NCF1C, CIDEB, HCK, ALPL, LINC00528, ARMH2, NFE2, FRAT2, C10orf105, AP5B1, IFITM2, CXCR1, UBA6-DT, PXK, LINC01907, LINC02288, LIN37, TIGD3,
NCF1B, VIPAS39, KIN, C5orf67, AIM2, NAIP, MMP25, NUDT5, IL17RA, CNEP1R1, CYB5R4, SIGLEC9, TCEANC2, PHF21A, PIGBOS1, SFT2D1, TBCC, SUPT4H1, ALKBH4, LINC01270, NAIF1, CYP1B1-AS1, TRIM21, C19orf38, MED18,
SMAP2, APOBEC3A, NMI, UBR5-DT, ST3GAL2, GNG10, ZBTB34, LINC00593, RGS18, OLAH, TLR8-AS1, NCF2, CDC123, ZKSCAN5, PIP4P2, CORO1A, BCDIN3D, MON1B, FCGR1A, ZNF467, TSEN34, CLEC4A, STXBP3, DOK1, HRH2,
KLLN, ALOX5AP, RINL, NCF4, IL18RAP, PANK2, TTC9C, FPR2, ZNF174, CENPBD1P, CD53, FOXN2, OSER1-DT, PIK3CG, CIDECP1, CLEC4D, CSF2RA, PSME3IP1, SWSAP1, ZDHHC18, TZMP1, ADGRE2, SCLT1, TASL, GMPR2,
ARSG, TPK1, LILRA1, GPR27, SPINK8, LILRA5, CAP1, MYO1F, PIK3CD, LINC01736, PPM1M, TRIM41, BUD31, QTGAL, CLDN9, SLC25A44, OPRL1, MCEMP1, MOB3A, GRB2, FFAR2, SHKBP1, TMEM222, DPEP2, NAA60,
BIN2, ZNF708, SEMA4D, ZNF281, PIP4K2A, STK16, DENND10, RNASEL, NOL7, S100Z, PPP1R21, C3orf86P, NCF1, SCNM1, TADA3, COTL1, SUPT20H, RMI1, ROM1, JAML, SIGLEC5, HCLS1, SNX20, PSEN1, ZNF674
